Organism: Drosophila melanogaster
Source: FlyEnrichr library GO Biological Process GeneRIF Predicted zscore
Set type: genes predicted for the term from their co-expression with genes already linked to it

Genes (26):
Fdh, Duox, Hsf, Sas-4, Cenp-C, ssp2, Sfmbt, Mtpalpha, egg, elg1, grp, Ask1, magu, Mcm2, Etl1, Cpsf73, awd, dx, Tudor-SN, PolD1, Elp3, alpha-PheRS, cyc, Nbr, spd-2,
TppII

Gene set: cellular response to acidic pH (GO:0071468)
